L-glutamine catabolic process
Escherichia coli K-12, Gene Ontology annotations

The chemical reactions and pathways resulting in the breakdown of L-glutamine.

Identifier: GO:0006543
Synonyms: glutamine breakdown; glutamine catabolism; glutamine degradation
Parent terms: is a L-glutamine metabolic process; is a amino acid catabolic process; is a proteinogenic amino acid catabolic process
Aspect: biological process
Evidence codes: IBA biological aspect of ancestor; IMP mutant phenotype

Genes annotated directly (2):
- glsA (glutaminase 1): involved in, IBA
- glsB (glutaminase 2): acts upstream of or within, IMP PMID:18459799 | involved in, IBA
